Organism: Caenorhabditis elegans
Source: WormEnrichr library GO Biological Process GeneRIF Predicted zscore
Set type: genes predicted for the term from their co-expression with genes already linked to it

Genes (200):
aat-5, abts-3, ace-2, aex-3, aexr-3, amt-3, atln-2, B0546.3, bam-2, bar-1, bug-1, C03H5.6, C26D10.6, C34F6.10, C44H9.5, cab-1, camt-1, cca-1, ccb-1, cccp-1, cdka-1, ceh-18, cest-19, cest-26, cha-1,
ckr-2, clh-2, clip-1, clp-4, cpna-5, crim-1, daf-4, daf-5, dgk-1, dgk-3, dgk-5, DH11.5, dkf-2, dlk-1, dmsr-1, dmsr-8, dop-2, dop-5, dyn-1, eat-4, egl-10, egl-19, egl-2, egl-21, egl-8,
F10E7.9, F19C6.3, F21D12.3, F28C1.3, F28E10.1, F32B5.7, F46G10.2, F54G2.1, fbxl-1, fmil-1, frm-3, gap-1, gar-1, gar-2, gbb-1, gbb-2, gcy-28, gem-1, glb-25, glc-3, glt-4, gnrr-4, gpa-7, gpcp-1, grk-2,
H10E21.5, hda-4, hif-1, ida-1, ilcr-1, inx-1, ist-1, jip-1, jph-1, K05F1.6, kcc-2, kcnl-1, kin-1, kin-2, kin-29, klp-4, kvs-3, lev-10, lfi-1, lgc-39, lgc-50, lgc-56, lim-9, lin-14, lin-18,
lin-59, M02E1.1, madf-9, marc-5, mca-3, mef-2, mfsd-6, mgl-2, mgl-3, mig-39, mpz-1, nca-2, ncr-1, ncx-4, nep-11, nep-21, nep-26, nfki-1, nhr-1, nhr-88, nlp-14, nlp-8, npr-28, nrsn-1, nrx-1,
olrn-1, pde-1, pde-3, pde-4, pde-6, pdfr-1, pef-1, pghm-1, pitp-1, pkc-1, plc-1, pll-1, prhg-1, ptl-1, ptp-3, qui-1, rab-3, rbc-1, rbf-1, rgs-6, rimb-1, rpm-1, rpy-1, rskn-2, saeg-1,
seb-3, shl-1, sipa-1, slo-1, slo-2, sma-9, sul-2, syd-1, T01E8.1, T12A7.2, T13H5.1, T28D6.5, tax-6, tbc-8, tom-1, tpa-1, tps-1, trk-1, trp-1, trp-2, twk-2, twk-7, unc-1, unc-10, unc-103,
unc-104, unc-13, unc-14, unc-16, unc-2, unc-31, unc-36, unc-41, unc-43, unc-49, unc-53, unc-64, unc-7, unc-73, unc-77, unc-79, unc-80, unc-9, unk-1, W05H12.1, wdfy-3, xbx-5, Y54G2A.26, Y71G10AR.4, ZC581.9

Set: positive regulation of protein transport (GO:0051222)
